Gene set: PMC7218056 F3
Species: Homo sapiens
Database: Enrichr library PFOCR Pathways 2023
Study: PMC7218056
Set type: genes read from a pathway figure of a published paper
Resource: https://pfocr.wikipathways.org/

Genes (11):
DENND1C, DOCK8, F3, FLNA, LATS1, LATS2, MST1, RAB13, RAC1, RHOA, TAFAZZIN
